# hyp7 syncytium male

Organism: Caenorhabditis elegans
Source: Alliance of Genome Resources curated wild-type expression

hyp7 syncytium in male.

Genes expressed here (1):
- hlh-11 (Helix-loop-helix protein 11): (Nematoda Life Stage, in situ reporter) PMID:19855932

Further genes annotated to more specific terms (1):
- pop-1 (Protein pop-1)

Identifier: WBbt:0008070
Parent terms: is a hyp7 syncytium; is a male-specific anatomical entity
Child terms with annotated genes: V5L.a nucleus (1); V5R.a nucleus (1); V6L.a nucleus (1); V6R.a nucleus (1)
